GO term: L-isoleucine:2-oxoglutarate transaminase activity
Species: Candida parapsilosis CDC317
Database: Gene Ontology annotations
Description: Catalysis of the reaction: L-isoleucine + 2-oxoglutarate = (S)-3-methyl-2-oxopentanoate + L-glutamate.
Identifier: GO:0052656
Synonyms: L-isoleucine aminotransferase activity; L-isoleucine-2-oxoglutarate transaminase activity
Parent terms: is a branched-chain-amino-acid:2-oxoglutarate transaminase activity
Aspect: molecular function
Evidence codes: IEA electronic annotation

Genes annotated directly (1):
- BAT21 (branched-chain-amino-acid transaminase): enables, IEA
